positive regulation of regulated secretory pathway
Homo sapiens, Gene Ontology annotations

Any process that activates or increases the frequency, rate or extent of regulated secretory pathway.

Identifier: GO:1903307
Synonyms: up regulation of regulated secretory pathway; up-regulation of regulated secretory pathway; upregulation of regulated secretory pathway
Parent terms: is a positive regulation of exocytosis; is a regulation of regulated secretory pathway
Regulates: positively regulates regulated exocytosis
Child terms with annotated genes: positive regulation of leukocyte degranulation (22); positive regulation of calcium ion-dependent exocytosis (15); positive regulation of synaptic vesicle exocytosis (5)
Aspect: biological process
Evidence codes: IGI genetic interaction; IMP mutant phenotype

Genes annotated directly (5):
- RAB15 (RAB15, member RAS oncogene family): involved in, IGI with RAB27A (occurs in endothelial cell of umbilical vein) PMID:22899725; IMP (occurs in endothelial cell of umbilical vein) PMID:22899725
- RAB27A (RAB27A, member RAS oncogene family): involved in, IGI with RAB15 (occurs in endothelial cell of umbilical vein) PMID:22899725; IMP (occurs in endothelial cell of umbilical vein) PMID:22899725
- RAB3D (RAB3D, member RAS oncogene family): involved in, IMP (occurs in endothelial cell of umbilical vein) PMID:22899725
- RAB3A (RAB3A, member RAS oncogene family): involved in, IMP (occurs in endothelial cell of umbilical vein) PMID:22899725
- UNC13D (unc-13 homolog D): involved in, IGI with RAB27A (occurs in endothelial cell of umbilical vein) PMID:22899725

Further genes annotated to more specific terms (39):
- LAMP1 (lysosome associated membrane protein 1)
- GATA1 (GATA binding protein 1)
- SCAMP5 (secretory carrier membrane protein 5)
- SYT10 (synaptotagmin 10)
- STX4 (syntaxin 4)
- RPH3AL (rabphilin 3A like (without C2 domains))
- ZP3 (zona pellucida glycoprotein 3)
- CD160 (CD160 molecule)
- SYT7 (synaptotagmin 7)
- DOC2A (double C2 domain alpha)
- PLA2G3 (phospholipase A2 group III)
- HYAL3 (hyaluronidase 3)
- ADORA3 (adenosine A3 receptor)
- KCNB1 (potassium voltage-gated channel subfamily B member 1)
- STX1A (syntaxin 1A)
- FGR (FGR proto-oncogene, Src family tyrosine kinase)
- DOC2B (double C2 domain beta)
- PPP3CA (protein phosphatase 3 catalytic subunit alpha)
- SPHK2 (sphingosine kinase 2)
- F2RL1 (F2R like trypsin receptor 1)
- GATA2 (GATA binding protein 2)
- TAC1 (tachykinin precursor 1)
- RPH3A (rabphilin 3A)
- NLGN1 (neuroligin 1)
- STXBP1 (syntaxin binding protein 1)
- HLA-F (major histocompatibility complex, class I, F)
- VAMP7 (vesicle associated membrane protein 7)
- GAB2 (GRB2 associated binding protein 2)
- AP1G1 (adaptor related protein complex 1 subunit gamma 1)
- SYT4 (synaptotagmin 4)
- SNX4 (sorting nexin 4)
- SYT1 (synaptotagmin 1)
- CACNA1B (calcium voltage-gated channel subunit alpha1 B)
- ITGB2 (integrin subunit beta 2)
- ITGAM (integrin subunit alpha M)
- VAMP8 (vesicle associated membrane protein 8)
- SLC4A8 (solute carrier family 4 member 8)
- KLRC2 (killer cell lectin like receptor C2)
- CD177 (CD177 molecule)
